Gene list: PMC5529431 F5
Species: Homo sapiens
Database: Enrichr library PFOCR Pathways 2023
Study: PMC5529431
Set type: genes read from a pathway figure of a published paper
Resource: https://pfocr.wikipathways.org/

Genes (9):
CASP7 CASP9 CDK1 CDK2 CHEK2 MAPK8 PAK1 PAX2 YWHAZ
